Organism: Homo sapiens
Source: Gene Ontology annotations
Aspect: molecular function
Evidence codes: IBA biological aspect of ancestor; IDA direct assay; IEA electronic annotation; TAS traceable author statement

Genes annotated directly (2):
- FUCA1: enables, TAS PMID:11698403; IDA PMID:19666478; TAS PMID:4074382; IEA; 1 more
- FUCA2: enables, IDA PMID:19666478; IEA; IBA

GO term: alpha-L-fucosidase activity
Catalysis of the reaction: an alpha-L-fucoside + H2O = an alcohol + L-fucose.
Identifier: GO:0004560
Parent terms: is a fucosidase activity
